# Noncanonical Wnt signaling pathway

Organism: Mus musculus
Source: NCI-Nature Pathway Interaction Database, Enrichment Map gene sets
Note: members projected from human orthologs

Genes (31):
- Arrb2 (arrestin, beta 2)
- Camk2a (calcium/calmodulin-dependent protein kinase II alpha)
- Chd7 (chromodomain helicase DNA binding protein 7)
- Csnk1a1 (casein kinase 1, alpha 1)
- Cthrc1 (collagen triple helix repeat containing 1)
- Daam1 (dishevelled associated activator of morphogenesis 1)
- Dvl1 (dishevelled segment polarity protein 1)
- Dvl2 (dishevelled segment polarity protein 2)
- Dvl3 (dishevelled segment polarity protein 3)
- Flna (filamin, alpha)
- Fzd2 (frizzled class receptor 2)
- Fzd5 (frizzled class receptor 5)
- Fzd6 (frizzled class receptor 6)
- Fzd7 (frizzled class receptor 7)
- Map3k7 (mitogen-activated protein kinase kinase kinase 7)
- Mapk10 (mitogen-activated protein kinase 10)
- Mapk8 (mitogen-activated protein kinase 8)
- Mapk9 (mitogen-activated protein kinase 9)
- Nfatc2 (nuclear factor of activated T cells, cytoplasmic, calcineurin dependent 2)
- Nlk (nemo like kinase)
- Pparg (peroxisome proliferator activated receptor gamma)
- Prkcz (protein kinase C, zeta)
- Rac1 (Rac family small GTPase 1)
- Rhoa (ras homolog family member A)
- Rock1 (Rho-associated coiled-coil containing protein kinase 1)
- Ror2 (receptor tyrosine kinase-like orphan receptor 2)
- Setdb1 (SET domain, bifurcated 1)
- Tab1 (TGF-beta activated kinase 1/MAP3K7 binding protein 1)
- Tab2 (TGF-beta activated kinase 1/MAP3K7 binding protein 2)
- Wnt5a (WNT family member 5A)
- Yes1 (YES proto-oncogene 1, Src family tyrosine kinase)
